# Aplasia of the thymus

Organism: Homo sapiens
Source: Human Phenotype Ontology gene annotations

Absence of the thymus. This feature may be appreciated by the lack of a thymic shadow upon radiographic examination.

Genes with this phenotype in their diseases (9):
- ADA (adenosine deaminase): severe combined immunodeficiency, autosomal recessive, T cell-negative, B cell-negative, NK cell-negative, due to adenosine deaminase deficiency (OMIM:102700, 1/1)
- AK2 (adenylate kinase 2): reticular dysgenesis (OMIM:267500, 1/1)
- DCLRE1C (DNA cross-link repair 1C): Omenn syndrome (OMIM:603554, 1/1); severe combined immunodeficiency due to DCLRE1C deficiency (OMIM:602450)
- FOXN1 (forkhead box N1): T-cell immunodeficiency with thymic aplasia (ORPHA:83471, obligate); Nezelof syndrome (OMIM:242700)
- KMT2D (lysine methyltransferase 2D): choanal atresia-athelia-hypothyroidism-delayed puberty-short stature syndrome (OMIM:620186, 1/9)
- POLD3 (DNA polymerase delta 3, accessory subunit): immunodeficiency 122 (OMIM:620869, 1/1)
- RAG1 (recombination activating 1): Omenn syndrome (OMIM:603554, 1/1)
- RAG2 (recombination activating 2): Omenn syndrome (OMIM:603554, 1/1)
- TBX2 (T-box transcription factor 2): vertebral anomalies and variable endocrine and T-cell dysfunction (OMIM:618223, 1/4)

Identifier: HP:0005359
Synonyms: Absent thymus; Athymia
Parent terms: is a Aplasia/Hypoplasia of the thymus
